KLF17 (KLF transcription factor 17)
Homo sapiens, ChEA3 tissue library, breast

Content: genes co-expressed with the factor in samples of this tissue

Co-expressed genes (300):
PNLIPRP1, ACSL6, TMEM169, ZNF321P, DACT3, MAS1, GUSBP5, PKD2L2, MCF2L2, SPATA31A7, NPFFR1, C2orf81, SMIM31, GALR1, CCDC30, ATP1A4, NMNAT1, RP11-515E23.1, CDH8, CTD-2576F9.1, AP006285.1, AP006285.2, CFAP97D1, RP11-339B9.1, SPATA2P1,
WFDC8, LRRC36, ST18, RP11-209M4.1, RP11-74M13.4, SGSM1, GAPDHP67, OTOA, DHODH, RP11-1016B18.1, SEC14L6, AC008072.1, CRYBB2P1, CA5A, LCTL, KIF6, DELEC1, ACBD7, KCNE1, ANKLE1, GOLGA2P11, KCNG4, RP1L1, FRRS1L, HELB,
SCN3B, RP5-1000K24.2, STPG1, CTRC, MYCBPAP, TMEM266, UQCRHL, RP4-701O16.5, WBP2NL, CTCFL, KCNK10, UTS2B, MORN3, CPT1C, BSND, FAM216B, ALG9, ZNF713, ANKUB1, CTC-543D15.1, AC016712.1, AL049794.1, TOGARAM2, SAG, DNAL1,
SLC6A20, FAM169BP, GEMIN6, SLC25A34, ZNF716, TCF21, FAM153B, MEIOC, MUC21, OLA1P3, CEACAM19, GOLGA6L22, MOBP, SLC2A5, C4BPB, CHP2, ST8SIA5, FBXW12, RP11-169L17.3, SLC26A8, CYB5R5, KLHL33, IQCF3, AGBL4, SLC22A9,
IDO2, C12orf60, ZNF844, PCDHA4, OPRM1, OTUD6A, CTD-2026D20.3, DNAJC5B, ZNF556, PRDM5, ZKSCAN3, TMC2, SLC24A4, FAM186A, DNM1P46, DNAAF6, RP11-583F2.1, RP11-307A17.2, RP11-278L15.6, NPAP1P3, PLK3, PPP5D1P, ZNF225, TCF23, KIR3DX1,
RGPD3, P2RX3, MTCO1P25, VSX1, SLC14A2, CRPPA, RP11-57C13.5, RP11-444E17.6, EPS15P1, C20orf144, EIF3EP2, CD40LG, ASB18, ARHGAP22, KCNA7, TMEM236, RP11-455G16.1, ZNF519, RGR, AC010886.2, CNR2, NOS1, ATP10B, CCDC62, POU5F2,
KCNJ10, CHST6, HYKK, SIGLEC10, CIBAR1P2, ZBP1, EFCAB6, CCDC148, DRAXIN, IMPG2, ROCK1P1, HTN1, RP11-777J24.1, KCNV1, RP11-44F14.1, LRRC57, PSPN, C10orf53, TMEM130, DLEU1, GAPDHP70, PDE12, USE1, RPLP0P2, NANOG,
CTLA4, KLRD1, ACOT11, FAM153A, MYOM3, SLC7A14, SLC30A3, RP11-551L14.4, TIAM2, RP11-111M22.2, REXO1L1P, LGI1, DCDC1, KCTD19, SPOCK2, CMSS1, TCEANC2, OR7D2, TMEM182, ZNF826P, PATE4, EEF1A1P1, ZC3H12D, TMPRSS7, CHAF1B,
FAM227A, RP11-124D2.7, HIF3A, FOXL2NB, ZNF283, CYLC2, GVQW1, ZNF674, ABRAXAS1, ANKRD7, ALPK1, ATP6AP1L, AC025335.1, AL365202.1, CLNK, RPL31P63, SNX29P2, DPY19L2P2, BNIP3P28, HOXB13, AL023806.1, TCAF2, EEF1A1P21, NAT16, AC110926.4,
GAPDHP71, DNAI4, HAP1, FAM221A, FBXO48, INO80C, EEF1A1P24, ZNF774, KIAA2012, DYDC2, AL354828.2, HAUS8, RPL31P7, RP11-99A14.1, ZIM3, LILRA2, RAD9B, SV2B, MTCO3P21, RP3-393P12.1, MED9, SLC3A1, MORN1, TBX6, CACNB4,
PDE10A, RP11-10O17.1, ZNF442, RP11-308D16.2, GSG1, ONECUT3, ZFPM2, BCL2L15, CAPS2, ZNF891, CFAP221, SLC4A5, AC005281.1, CYB5R4, CTD-2311M21.2, SIGLEC8, RP11-646I6.3, TBC1D27P, TRMT9B, IZUMO1, YWHAQP5, UNC13C, RILPL2, SPATA21, LPO,
SBF1P1, C17orf75, RP11-586D19.1, CDHR4, MRLN, ZNF383, LINC02898, FAAP24, ARL11, RP11-58E21.1, ADGRD1, VENTX, AGBL1, OR4Q3, RAD51D, TPTE2P2, STK33, NPHP1, PABPC1P7, ZNF90P3, UNC80, CYP27C1, TSPYL2, DUSP19, ZNF829
